Human Inh L1-3 VIP CHRNA2
Homo sapiens, Enrichr library Allen Brain Atlas 10x scRNA 2021

Set type: marker genes of a cell type
Resource: https://portal.brain-map.org/

Up-regulated or higher (20):
ANKRD29, CALB2, DHX40, EPHB1, HTRA1, HYDIN, KCNF1, KCNG2, KITLG, LMCD1-AS1, LOC101927314, LOC105373657, LOC105379067, LRCH2, N4BP2, NPR3, OPRM1, PLXNC1, PPP1R1C, SYT17

Down-regulated or lower (17):
- AMMECR1 (AMMECR nuclear protein 1)
- DSCAML1 (DS cell adhesion molecule like 1)
- EML5 (EMAP like 5)
- ENOX1 (ecto-NOX disulfide-thiol exchanger 1)
- EPHA7 (EPH receptor A7)
- GLCCI1 (glucocorticoid induced 1)
- GRID1 (glutamate ionotropic receptor delta type subunit 1)
- ICA1 (islet cell autoantigen 1)
- KCTD8 (potassium channel tetramerization domain containing 8)
- LIN7A (lin-7 cell polarity scaffold A)
- LOC440040
- NOS1AP (nitric oxide synthase 1 adaptor protein)
- SHC3 (SHC adaptor protein 3)
- SLC8A1 (solute carrier family 8 member A1)
- SOX5 (SRY-box transcription factor 5)
- TENM4 (teneurin transmembrane protein 4)
- TMEM108 (transmembrane protein 108)
